Organism: Homo sapiens
Source: Enrichr library Rummagene signatures
Set type: gene sets mined from supplementary tables of open-access papers
Resource: https://rummagene.com/

Labelled down (141):
ACAP2 ADGRL4 ADRB2 AGMO AHNAK2 ALYREF ANXA3 APP ARHGAP5 ARL6IP1 ATP6AP2 ATRAID AZIN1 BHLHE41 BLOC1S4 BMP1 BMP2 BMPR2 BRF1 BRF2 CA8 CAMK2D CCL2 CCN1 CD81
CDC50A CLEC3B CLTC CNOT4 COL3A1 COPB1 COPZ1 CPXM1 CREBBP CRYAB DACT2 DDX3Y DDX6 DENND5A DNAJB1 DNAJB9 DUSP1 EGFL6 EGFR EHD2 EIF3M FDX1 FUBP1 GASK1B GPC3
H1-0 HES1 HMGCS1 HMGN3 HNRNPK HNRNPLL HNRNPR HSPA5 HSPA8 HSPD1 IDNK IFT43 JMJD1C KCTD12 KDM2A KDM6B KDM7A KDSR KMT2C KRIT1 LAMA2 LUM MAP3K1 MARF1 MATR3
MBNL1 MED13 MED21 MED7 MSMO1 MT-CO1 MT-CO3 MT-CYB MT-ND4L MYOC NAA15 NFIC NPTN OTUD1 OXCT1 PDS5B PGF PJA2 PLIN2 PRMT2 PROS1 PRRX1 PSMB8 PTN R3HDM1
RAB5A RAPGEF6 RBFOX2 RCHY1 REEP3 SCN7A SEMA3C SEPTIN7 SERPINF1 SGK1 SLIT3 SMARCA2 SMCO4 SPARC SPTSSA SRSF7 SRSF9 SRXN1 SULT1E1 SVEP1 SWT1 TAF7 TCF4 TEN1 TMEM237
TMEM256 TMEM263 TMEM43 TNFRSF1A TRA2B TRIOBP TSC22D1 TSHZ1 UBAP1 UQCC3 VAMP7 WIPF1 ZCCHC24 ZEB2 ZFAND6 ZFHX3

Gene set: PMC8851282-mmc2.xlsx-abt down-Gene Old Names
Study: PMC8851282
